Organism: Homo sapiens
Source: Harmonizome dataset Pathway Commons Protein-Protein Interactions
Set type: interacting protein
Association: protein-protein associations from low-throughput or high-throughput protein-protein interaction data
Measurement: association by data aggregation

Genes (19):
DLG4 UBC ERBIN ACTN2 CAMK2B GRIN2B GRIN1 AKAP9 CAMK2A NEFL TAF1 GRIN2A CAMK2D GALNT6 GRIN2D MYC GRIN2C CAMK2G MAX

Set: SLC5A6
solute carrier family 5 (sodium/multivitamin and iodide cotransporter), member 6.  (NCBI Entrez Gene Database, 8884)
Link: http://www.ncbi.nlm.nih.gov/gene/8884
